Gene list: MP_ABNORMAL_CAROTID_BODY_PHYSIOLOGY
Species: Mus musculus
Database: MSigDB 2026.2.Mm, Mammalian Phenotype Ontology
Description: any functional anomaly in a small epithelioid structure consisting of a small cluster of chemoreceptive and supporting cells located near the bifurcation of the common carotid artery that serves as a chemoreceptive organ that senses the pH, carbon dioxide, and oxygen concentrations in the blood and plays a crucial role in their homeostatic control
Exact source: MP:0003438

Members (5):
Sdhd P2rx2 Epas1 Or51e2 Higd1c
